Disease: Thyroid Gland Noninvasive Follicular Neoplasm with Papillary-Like Nuclear Features
Species: Homo sapiens
Database: DisGeNET, all sources
UMLS: C4287590
Class: Neoplastic Process

Score below 0.1, mostly text-mined (13):
- F9 (coagulation factor IX)
- TAS2R38 (taste 2 receptor member 38)
- PTCH1 (patched 1)
- RET (ret proto-oncogene)
- CCDC6 (coiled-coil domain containing 6)
- BRAF (B-Raf proto-oncogene, serine/threonine kinase)
- CD274 (CD274 molecule)
- SFN (stratifin)
- MYB (MYB proto-oncogene, transcription factor)
- NOS1 (nitric oxide synthase 1)
- NOS2 (nitric oxide synthase 2)
- NRAS (NRAS proto-oncogene, GTPase)
- GFM1 (G elongation factor mitochondrial 1)
